# parental behavior

Organism: Homo sapiens
Source: Harmonizome dataset GO Biological Process Annotations 2015
Set type: biological process

A reproductive behavior in which a parent cares for and rears offspring. (Gene Ontology, GO_0060746)

Genes (13):
DRD1 NR3C1 CREBRF DBH NPAS1 MBD2 AVP OXTR NPAS3 GNAQ OXT PTEN AVPR1A

Link: http://amigo.geneontology.org/amigo/term/GO:0060746
